# RCM1 LARGE INTESTINE

Organism: Homo sapiens
Source: Enrichr library Cancer Cell Line Encyclopedia
Set type: genes highly expressed in a cancer cell line relative to other lines
Resource: https://portals.broadinstitute.org/ccle/home

Genes (159):
ABCC6, ACE, ADAP1, ALOX12B, ALPG, ANKRD40CL, ANO9, AOC1, ARHGAP27, ARHGAP27P1, ARSG, ASCL2, ATG2A, ATG9B, BCL2L15, C11orf21, C15orf62, C6orf15, C8B, CAB39L, CACNA2D4, CDH17, CDHR2, CIMIP2C, CLRN3,
CST7, DCUN1D3, DIO3, DIO3OS, DNAH3, DNTTIP1, DPEP1, EDAR, EFNB1, ENGASE, EPS8L3, EXD3, FAM86C1P, FBXL14, GCNT3, GPR35, GPR61, GUCY2C, HNF1A, HNF4A, HOXB8, IL22RA1, IL37, IQCF5, IQCF6,
ITPK1-AS1, KCNH8, KCP, KLHL31, KLK11, KLK5, KLK6, KRT12, KRT20, KRT23, KRT83, KRT86, KRTAP3-1, KRTAP4-1, LCN12, LEMD1, LGALS4, LGR6, LINC-PINT, LINC00460, LINC03040, LMTK3, LOC100127888, LOC100190939, LOC100272228,
LOC100287437, LOC100505763, LOC100505839, LOC100506122, LOC100506272, LOC100506319, LOC100506373, LOC100506860, LOC100507378, LOC100507410, LOC151162, LOC286437, LOC286467, LOC340544, LOC404266, LOC440993, LPIN3, LRCH1, LY6G6D, LYRM1, MAOB, METTL27, MGAT5, MLXIPL, MOGAT3,
MUC20, MYO15B, NALF2, NKAPP1, NOTUM, NOXA1, NOXO1, NT5DC4, OGFR, PABIR2, PABIR3, PIWIL4, PPP1R14D, PRAP1, PRF1, PSORS1C1, PTK6, RBBP8NL, RDH12, RLBP1, SAMD3, SEMA3B, SFTA2, SH3TC2, SHROOM1,
SLC15A1, SLC2A1, SLC38A3, SLC46A2, SLC51B, SLC5A1, SLC6A20, SLIT1, SMIM2-AS1, SPSB3, SYCE3, SYNDIG1L, TIPARP-AS1, TLDC2, TMC5, TMED6, TMEM176A, TMEM176B, TMPRSS2, TRIM31, TRPM5, TSPAN32, TULP1, USH1C, UTP14A,
VIL1, WDR27, WFDC10B, XIAP, XPNPEP2, ZDHHC9, ZNF154, ZNF449, ZNF503-AS1
